Organism: Saccharomyces cerevisiae
Source: YeastEnrichr library Pfam Domains 2019
Set type: genes whose proteins contain a domain or belong to a family

Genes (12):
- AAD10 (putative aryl-alcohol dehydrogenase)
- AAD14 (putative aryl-alcohol dehydrogenase)
- AAD15 (putative aryl-alcohol dehydrogenase)
- AAD16
- AAD3 (putative aryl-alcohol dehydrogenase)
- AAD4 (putative aryl-alcohol dehydrogenase)
- AAD6 (pseudo)
- ARA1 (D-arabinose 1-dehydrogenase (NAD(P)(+)) ARA1)
- ARA2 (D-arabinose 1-dehydrogenase (NAD(P)(+)) ARA2)
- GCY1 (glycerol 2-dehydrogenase (NADP(+)) GCY1)
- GRE3 (trifunctional aldehyde reductase/xylose reductase/glucose 1-dehydrogenase (NADP(+)))
- YPR1 (trifunctional aldehyde reductase/carbonyl reductase (NADPH)/glucose 1-dehydrogenase (NADP(+)) YPR1)

Gene set: Aldo ket red
